# PMC6915518 F3

Organism: Homo sapiens
Source: Enrichr library PFOCR Pathways 2023
Set type: genes read from a pathway figure of a published paper
Resource: https://pfocr.wikipathways.org/

Genes (16):
- CD80 (CD80 molecule)
- CD86 (CD86 molecule)
- CXCL1 (C-X-C motif chemokine ligand 1)
- CXCL2 (C-X-C motif chemokine ligand 2)
- IFNG (interferon gamma)
- IL10 (interleukin 10)
- IL1B (interleukin 1 beta)
- MARCO (macrophage receptor with collagenous structure)
- NLRP3 (NLR family pyrin domain containing 3)
- SRA1 (steroid receptor RNA activator 1)
- TLR2 (toll like receptor 2)
- TLR3 (toll like receptor 3)
- TLR4 (toll like receptor 4)
- TLR6 (toll like receptor 6)
- TLR7 (toll like receptor 7)
- TLR8 (toll like receptor 8)

Study: PMC6915518
